# regulation of axon extension involved in axon guidance (GO:0048841)

Organism: Caenorhabditis elegans
Source: WormEnrichr library Coexpression Predicted GO Biological Process 2018
Set type: genes predicted for the term from their co-expression with genes already linked to it

Genes (200):
bar-1, lin-17, tom-1, dlg-1, clip-1, unc-70, kcc-2, cca-1, sem-4, pde-4, lin-59, dpy-23, aat-3, myrf-2, atgp-1, rei-2, olrn-1, zfh-2, unc-82, hda-4, gid-2, mlk-1, unc-80, lin-14, ajm-1,
unc-2, rbc-1, mig-15, unc-83, pde-6, nlg-1, tub-2, ikb-1, unc-49, shn-1, dgk-1, sma-9, ptrn-1, unc-104, B0198.3, vab-10, zoo-1, hlb-1, ptp-3, egl-30, egl-44, T04B8.5, qui-1, gap-1, plx-2,
uig-1, gpb-1, slo-1, gap-2, tax-6, unc-68, madd-2, unc-16, cfi-1, spc-1, eef-1A.2, ten-1, exc-7, C24A8.6, kin-36, zfp-1, cdh-3, emb-9, aex-3, F43B10.1, gon-1, rpm-1, cst-2, gck-4, unc-18,
unc-36, grh-1, unc-33, jmjd-3.1, par-1, magi-1, sad-1, lrk-1, ccb-1, grdn-1, lrp-2, exc-5, hgap-2, ace-2, ncr-1, nkb-1, jnk-1, blmp-1, rrc-1, pry-1, abts-3, camt-1, daf-5, F54D1.6, mca-3,
unc-103, tln-1, egl-19, grk-2, sma-1, dre-1, pat-12, gpa-7, daf-4, mig-10, plx-1, syd-1, ldb-1, mrp-2, unc-14, crb-1, egl-2, klc-2, feh-1, ttx-1, unc-53, hlh-30, lgc-39, jph-1, lrch-1,
kin-2, tol-1, gcy-22, unc-7, unc-44, tpa-1, dlk-1, hif-1, sea-2, unc-116, egl-8, ptl-1, fmi-1, syg-2, nhr-3, clec-78, pat-2, daf-3, nhl-1, mrp-1, deb-1, tmc-1, syg-1, unc-51, bug-1,
cdk-14, plc-1, lin-2, vab-19, dys-1, eps-8, kpc-1, che-3, acy-1, cbp-1, syd-2, unc-9, apa-2, cpna-5, toca-1, set-16, egl-15, unc-41, unc-13, mig-6, daf-8, unc-79, vhp-1, unc-10, dep-1,
col-99, kin-29, soc-2, frm-3, ZC190.4, zag-1, unc-64, sup-37, nep-2, unc-73, ddr-1, dyc-1, gbb-1, acy-3, lad-2, let-805, ckr-2, egl-10, mgl-2, alg-1, let-2, ceh-18, unc-31, twk-8, jac-1
